Gene set: Norovirus GI/Hu/JP/2007/GI.P8_GI.8/Nagoya/KY531 VP1 (gene: VP1)
Species: Homo sapiens
Database: Enrichr library Virus-Host PPI P-HIPSTer 2020
Set type: human proteins that interact, or are predicted to interact, with a virus or viral protein
Resource: http://phipster.org/

Genes (16):
APP, BRCA1, CSNK2A1, FN1, GRB2, ITGA4, NPM1, SFN, SIRT1, STAT1, YWHAB, YWHAE, YWHAG, YWHAH, YWHAQ, YWHAZ
